Downregulation of ERBB2:ERBB3 signaling
Homo sapiens, miEAA, miRPathDB Reactome mature

microRNAs (32):
- hsa-miR-143-3p
- hsa-miR-1296-5p
- hsa-miR-126-3p
- hsa-miR-4724-5p
- hsa-miR-301a-3p
- hsa-miR-3666
- hsa-miR-22-3p
- hsa-miR-301b-3p
- hsa-miR-301a-5p
- hsa-miR-125a-5p
- hsa-miR-6730-5p
- hsa-miR-2054
- hsa-miR-6072
- hsa-miR-2861
- hsa-miR-653-5p
- hsa-miR-199a-5p
- hsa-miR-130a-3p
- hsa-miR-651-3p
- hsa-miR-488-3p
- hsa-miR-100-5p
- hsa-miR-184
- hsa-miR-378a-3p
- hsa-miR-5681a
- hsa-miR-365a-3p
- hsa-miR-708-5p
- hsa-miR-6891-3p
- hsa-miR-130b-3p
- hsa-miR-6716-5p
- hsa-miR-454-3p
- hsa-miR-4295
- hsa-miR-125b-5p
- hsa-miR-99a-5p
